GO term: fucose metabolic process
Species: Canis lupus familiaris
Database: Gene Ontology annotations
Description: The chemical reactions and pathways involving fucose, or 6-deoxygalactose, which has two enantiomers, D-fucose and L-fucose.
Identifier: GO:0006004
Synonyms: fucose metabolism
Parent terms: is a hexose metabolic process
Child terms with annotated genes: L-fucose metabolic process (1)
Aspect: biological process
Evidence codes: IBA biological aspect of ancestor; IEA electronic annotation

Genes annotated directly (3):
- FUCA1 (alpha-L-fucosidase 1): involved in, IEA; IBA
- FUCA2 (alpha-L-fucosidase 2): involved in, IEA; IBA
- FUOM (fucose mutarotase): involved in, IEA

Further genes annotated to more specific terms (1):
FPGT
